# nuclear-transcribed mRNA catabolic process, no-go decay

Organism: Sus scrofa
Source: Gene Ontology annotations
Aspect: biological process
Evidence codes: IBA biological aspect of ancestor; IEA electronic annotation

The chemical reactions and pathways resulting in the breakdown of the transcript body of a nuclear-transcribed mRNA with stalls in translation elongation.

Genes annotated directly (1):
- PELO (pelota mRNA surveillance and ribosome rescue factor): involved in, IEA; IBA

Genes annotated directly: involved in, IEA (5):
CNOT6 CSDE1 HBS1L PDE6C TESK1

Identifier: GO:0070966
Synonyms: no-go decay; no-go mRNA decay; nuclear-transcribed mRNA breakdown, no-go decay; nuclear-transcribed mRNA catabolism, no-go decay; nuclear-transcribed mRNA degradation, no-go decay
Parent terms: is a nuclear-transcribed mRNA catabolic process
